# kcne1

Organism: Homo sapiens
Source: Harmonizome dataset GeneRIF Biological Term Annotations
Set type: biological term
Association: gene-biological term associations from literature-supported statements describing functions of genes
Measurement: association by literature curation

potassium channel, voltage gated subfamily E regulatory beta subunit 1. The product of this gene belongs to the potassium channel KCNE family. Potassium ion channels are essential to many cellular functions and show a high degree of diversity, varying in their electrophysiologic and pharmacologic properties. This gene encodes a transmembrane protein known to associate with the product of the KVLQT1 gene to form the delayed rectifier potassium channel. Mutation in this gene are associated with both Jervell and Lange-Nielsen and Romano-Ward forms of long-QT syndrome. Alternatively spliced transcript variants encoding the same protein have been identified. [provided by RefSeq, Jul 2008] (NCBI Entrez Gene Database, 3753)

Genes (14):
NOS3, BACE1, KCNQ5, SCN5A, KCNH2, KCNE1, KCNE3, KCNE4, CAV3, KCNQ1, KCNE2, KCNQ4, KCNJ2, AKAP9
